# de novo pyrimidine biosynthetic pathway

Organism: Homo sapiens
Source: Rat Genome Database Pathway Ontology annotations
Evidence codes: IDA direct assay; ISO sequence orthology; TAS traceable author statement

In the de novo biosynthetic pathway, pyrimidines are synthesized from simple precursors. Six reactions carried out by three enzymes in higher eukaryotes result in the formation of UMP, the precursor of all other pyrimidine nucleotides.

Genes annotated directly (12):
- CAD (carbamoyl-phosphate synthetase 2, aspartate transcarbamylase, and dihydroorotase): TAS PMID:15096496
- CMPK1 (cytidine/uridine monophosphate kinase 1): TAS PMID:12678497
- CMPK2 (cytidine/uridine monophosphate kinase 2): ISO PMID:192455
- CTPS1 (CTP synthase 1): TAS PMID:12678497
- CTPS2 (CTP synthase 2): IDA PMID:20739275
- DHODH (dihydroorotate dehydrogenase (quinone)): TAS PMID:15096496
- NME1 (NME/NM23 nucleoside diphosphate kinase 1): TAS PMID:11768308
- NME2 (NME/NM23 nucleoside diphosphate kinase 2): TAS PMID:11768308
- NME3 (NME/NM23 nucleoside diphosphate kinase 3): TAS PMID:11768308
- NME4 (NME/NM23 nucleoside diphosphate kinase 4): TAS PMID:11768308
- NME6 (NME/NM23 nucleoside diphosphate kinase 6): TAS PMID:11768308
- UMPS (uridine monophosphate synthetase): TAS PMID:15096496

Identifier: PW:0000862
Parent terms: is a pyrimidine biosynthetic pathway
